# P granule

Organism: Sus scrofa
Source: Gene Ontology annotations
Aspect: cellular component
Evidence codes: IBA biological aspect of ancestor; IEA electronic annotation; ISS sequence or structural similarity

A small cytoplasmic, non-membranous RNA/protein complex aggregate in the primordial germ cells of many higher eukaryotes.

Genes annotated directly (2):
- CARHSP1 (calcium regulated heat stable protein 1): located in, IEA
- MAEL (maelstrom spermatogenic transposon silencer): located in, ISS

Genes annotated directly: is active in, IBA (10):
- A0A287A1E6
- DDX3X (DEAD-box helicase 3 X-linked)
- DDX4 (DEAD-box helicase 4)
- HELZ (helicase with zinc finger)
- HELZ2 (helicase with zinc finger 2)
- MOV10 (Mov10 RNA helicase)
- PIWIL1 (piwi like RNA-mediated gene silencing 1)
- PIWIL3 (piwi like RNA-mediated gene silencing 3)
- SNRPG (small nuclear ribonucleoprotein polypeptide G)
- TDRD6 (tudor domain containing 6)

Genes annotated directly: is active in, IBA | located in, IEA (4):
PIWIL2, TDRD1, TDRD7, TDRKH

Further genes annotated to more specific terms (4):
TDRD5, ASZ1, TDRD9, GTSF1

Identifier: GO:0043186
Parent terms: is a cytoplasmic ribonucleoprotein granule; part of germ plasm
Child terms with annotated genes: pi-body (6); piP-body (5)
